Relations of Homo sapiens WNT10B in curated interaction databases, through Pathway Commons

WNT10B interacts with AFM (IntAct) [PMID 26902720]; APP (IntAct) [PMID 32814053]; CLEC12B (BioGRID) [PMID 33961781]; COL6A2 (IntAct/BioGRID) [PMID 26186194, 28514442]; DNAJC3 (BioGRID) [PMID 33961781]; FBXO2 (BioGRID) [PMID 33961781]; FSTL1 (IntAct/BioGRID) [PMID 26186194, 28514442]; HSPA5 (BioGRID) [PMID 33961781]; JMJD8 (IntAct/BioGRID) [PMID 26186194, 28514442, 33961781]; LRP5 (BioGRID) [PMID 33961781]; LRP6 (IntAct/BioGRID) [PMID 28514442]; MCPH1 (BioGRID) [PMID 29150431]; MKRN2 (BioGRID) [PMID 32460013]; NDUFA2 (BioGRID) [PMID 33961781]; NEU1 (BioGRID) [PMID 33961781]; NOTCH2 (BioGRID) [PMID 33961781]; OIT3 (BioGRID) [PMID 33961781]; PDGFRA (BioGRID) [PMID 33961781]; PPP2R2D (IntAct/BioGRID) [PMID 26186194, 28514442, 33961781]; PPP6R2 (BioGRID) [PMID 26186194]; PPP6R3 (BioGRID) [PMID 33961781]; SIL1 (BioGRID) [PMID 33961781]; SKP1 (BioGRID) [PMID 33961781].